endometrial adenocarcinoma
Mus musculus, Rat Genome Database disease ontology annotations

An endometrial carcinoma that derives from epithelial cells of glandular origin.

Identifier: DOID:2870
Synonyms: adenocarcinoma of endometrium; adenocarcinoma of the endometrium; adenocarcinoma of uterus; EEC; endometrial adenoacanthoma; endometrial endometrioid adenocarcinoma
Parent terms: is a adenocarcinoma; is a Endometrioid Carcinomas
Child terms with annotated genes: endometrial serous adenocarcinoma (2)
Evidence codes: IGI genetic interaction; ISO sequence orthology

Genes annotated directly (21):
- Tsg101 (tumor susceptibility gene 101): ISO PMID:10027311
- Bet1l (Bet1 golgi vesicular membrane trafficking protein like): disease progression, ISO PMID:28654152
- Pdcd10 (programmed cell death 10): disease progression, ISO PMID:32186778
- Rrm2 (ribonucleotide reductase M2): ISO PMID:15942940
- Angpt2 (angiopoietin 2): ISO PMID:17295646
- Pik3r1 (phosphoinositide-3-kinase regulatory subunit 1): ISO PMID:21478295
- Foxo3 (forkhead box O3): severity, ISO PMID:26045339
- Arid1a (AT-rich interaction domain 1A): treatment, ISO PMID:21900401
- Pten (phosphatase and tensin homolog): ameliorates, IGI PMID:32843721
- Angpt1 (angiopoietin 1): ISO PMID:17295646
- Irf1 (interferon regulatory factor 1): ISO PMID:19075038
- Ebag9 (estrogen receptor-binding fragment-associated gene 9): ISO PMID:16112719
- Cd55 (CD55 molecule, decay accelerating factor for complement): ISO PMID:11506079
- Trp53 (transformation related protein 53): ISO PMID:1540970 | disease progression, ISO PMID:1540970
- Tgfbr3 (transforming growth factor, beta receptor III): ISO PMID:15745937
- Ptges (prostaglandin E synthase): ISO PMID:11592775
- Mapk3 (mitogen-activated protein kinase 3): ISO PMID:14760076 | treatment, ISO PMID:23402905
- Gpx3 (glutathione peroxidase 3): ISO PMID:19426485
- Kras (Kras proto-oncogene, GTPase): ISO PMID:10775052
- Mapk1 (mitogen-activated protein kinase 1): ISO PMID:14760076 | treatment, ISO PMID:23402905
- Axin2 (axin 2): ISO PMID:11940574

Shown not to apply (1):
- Jun (Jun proto-oncogene, AP-1 transcription factor subunit): no association, ISO PMID:10684716

Further genes annotated to more specific terms (2):
- Brca2 (breast cancer 2, early onset)
- Msh6 (mutS homolog 6)
